Organism: Homo sapiens
Source: Harmonizome dataset DISEASES Text-mining Gene-Disease Association Evidence Scores
Set type: disease
Association: gene-disease associations from automated text-mining of biomedical literature
Measurement: association by text-mining

Genes (45):
CLEC2A, HOXC13, LEF1, CTNNB1, S100A3, TCHH, KRT14, PHLDA1, KRT5, FLG, CSE1L, CASP14, GRIK4, KRT8, BMP2, KRT7, S100A2, DCD, IVL, KRT15, OR10A4, S100A6, MLANA, KRT19, HNF4A,
AXIN1, HAVCR1, APC, CD68, KRT20, WDFY2, PTHLH, SPP1, SOX9, BMP4, PTGER4, ENO2, H2AX, GNAS, CALB2, SMUG1, GSK3B, CDH1, PDPN, TXN

Gene list: hair follicle neoplasm
